HT144SKINFV3
Homo sapiens, Harmonizome dataset DepMap CRISPR Gene Dependency

Melanoma cell line (Cancer Dependency Map)

Link: https://depmap.org/portal/cell_line/ACH-002459
Set type: cell line
Association: gene-cell line associations by sensitivity of cell line to gene knockdown
Measurement: relative cell proliferation

Genes (126):
CRYM, TMEM14C, ACSS2, CASP6, LIMS2, ZNF583, CDS1, CNOT12, ERICH5, RBM15B, TTBK1, NDUFS4, NDN, LHCGR, GALNT6, IL36A, PTF1A, BCL2L10, ZAR1, KLHL34, VSTM2L, UPP1, HBEGF, AASDH, ACOXL,
KCTD16, PXMP4, P2RX5, LRFN4, IGFBP1, ECM1, SDC1, PPM1E, THTPA, TBC1D10B, PTOV1, MOV10, C3orf18, FAM185A, RAD23A, TFE3, LTB4R2, REM2, ARHGEF40, LANCL3, IL18RAP, SDC3, HOXA13, UNC45B, BID,
ITM2B, WNT9B, LYPLA1, SYT12, ZNF445, ZNF836, GPR135, WDR6, SSH3, NAB2, CCDC85B, LRRC74A, CPNE1, TNFRSF13C, JPT2, CYB561D1, ITGB2, MTFR2, APOE, AGO3, FBXL8, MMP24, FAM117A, ZIC1, RTL8B,
RNF43, MB, MAST4, ANKS6, CYS1, PARP6, CALR, LRRC71, LENG9, MOBP, C1orf52, TRIM43, TACR1, SYT5, NANOS1, FIBIN, LACTB, RAX, SHF, DLX2, CMTM4, KCNS1, HECTD3, CHLSN, KLHL35,
PROK2, DNASE1, BRI3, TUBA1A, CCDC190, HENMT1, P2RY13, PIEZO1, PRM2, RIPK2, PFKFB4, SLC25A48, PCDHA6, CASTOR2, CNTNAP3, RHOV, ASPNAT, PPIB, ZNF580, REC8, OR10P1, DMP1, MACROH2A2, TRPC6, ASPRV1,
JMY
